Set: CEBPB H1-hESC hg19
Species: Homo sapiens
Database: Enrichr library ENCODE TF ChIP-seq 2015
Set type: target genes near binding peaks of a transcription factor in ChIP experiments
Resource: http://genome.ucsc.edu/ENCODE/downloads.html

Genes (2000):
AAAS, AASDH, AASS, ABCA11P, ABCA17P, ABCA5, ABCC3, ABCF2, ABHD10, ABHD3, ABHD8, ABR, ACAD9, ACADL, ACADSB, ACADVL, ACBD5, ACKR3, ACOT13, ACOX3, ACP1, ACP2, ACTN3, ACTRT3, ADAM22,
ADAM28, ADAM9, ADAMTS1, ADARB2, ADAT1, ADAT2, ADCK5, ADD3, ADI1, ADPGK, ADPRM, ADPRS, ADRB2, AFG2B, AFMID, AGK, AGMAT, AHCYL2, AIFM2, AKR1A1, AKR1B15, ALAS1, ALCAM, ALDH18A1, ALDH2,
ALDH3A2, ALDH7A1, ALDOA, ALG1, ALG10, ALG10B, ALG13, ALG5, ALG9, ALKBH3, ALKBH5, ALS2, AMACR, AMIGO3, AMOTL2, AMZ2P1, ANAPC10, ANAPC16, ANGEL2, ANK2, ANKRD2, ANKRD22, ANKRD26, ANKRD31, ANKRD34A,
ANKRD40, ANKRD45, ANO3, ANP32B, AOPEP, AP1S3, AP2B1, AP3B1, AP3B2, APBB2, APC, APEH, APH1A, API5, APLF, APOL6, APOLD1, APOOL, APP, APPBP2, ARAP1, ARB2A, ARCN1, AREL1, ARFGAP2,
ARFGEF2, ARG2, ARHGAP24, ARL15, ARL3, ARL5B, ARMC10, ARMC6, ARMH3, ARPC1A, ARSI, ASB16-AS1, ASB3, ASCC3, ASF1A, ASL, ASTE1, ASTL, ATE1, ATF6, ATG16L1, ATG2B, ATL3, ATP1A1, ATP1A1-AS1,
ATP23, ATP5F1C, ATP5MC3, ATP5ME, ATP5MJ, ATP5PO, ATP6V0A1, ATP6V0B, ATP6V0E1, ATP6V1B2, ATPAF1, ATR, ATRIP, ATRN, ATXN1L, ATXN7L2, AURKAIP1, AURKB, AZI2, AZIN1, B4GALT3, BACC1, BACH2, BAD, BATF2,
BBOX1, BBS1, BBS10, BBS2, BBS4, BBS7, BCAS4, BCAT2, BCL2L13, BCL6, BCLAF1, BCRP2, BDH2, BDKRB2, BDNF-AS, BECN1, BEX2, BHLHE41, BIN3, BIRC2, BLMH, BMS1P4, BNIP1, BOLL, BRAT1,
BRCA2, BRF2, BRIX1, BRMS1L, BTF3, BUB1, BUD13, BUD23, C10orf88, C11orf24, C11orf52, C11orf71, C17orf107, C1GALT1C1, C1orf115, C1orf116, C1orf159, C1orf35, C1orf56, C1RL, C21orf58, C2CD4A, C2orf15, C2orf69, C3orf52,
C5orf15, C7orf25, C8orf34, C9orf43, C9orf78, C9orf85, CA12, CA8, CAAP1, CACYBP, CADPS, CAGE1, CALB2, CALCRL, CALHM5, CALM1, CALM2, CAMK1, CAMK4, CAPN1, CAPNS1, CARS1, CARTPT, CASC3, CASP8AP2,
CASP9, CAST, CASZ1, CATSPERD, CAV1, CBX8, CC2D1B, CCAR1, CCBE1, CCDC102B, CCDC121, CCDC13, CCDC134, CCDC150, CCDC152, CCDC167, CCDC169, CCDC169-SOHLH2, CCDC47, CCDC57, CCDC6, CCDC71, CCDC8, CCDC82, CCDC87,
CCDC88A, CCDC90B, CCNB1IP1, CCNB2, CCNC, CCND1, CCT4, CCT5, CCT6A, CCT6B, CCT7, CD274, CD55, CD68, CDADC1, CDC123, CDC20B, CDC42SE2, CDC73, CDCA2, CDCP2, CDH10, CDIP1, CDK5RAP1, CDKAL1,
CDKN2A-AS1, CDKN2AIP, CDNF, CDS2, CEBPZ, CENPL, CENPO, CEP120, CEP126, CEP135, CEP68, CEP89, CES1, CES3, CETN2, CFAP100, CFAP119, CFAP144, CFAP161, CFAP58, CFAP69, CFLAR, CGGBP1, CHCHD1, CHCHD4,
CHCHD5, CHD1L, CHD8, CHD9, CHDH, CHGB, CHMP1B, CHMP2B, CHMP6, CHRNB2, CHSY1, CHTOP, CIAO3, CIB2, CIMIP6, CINP, CIRSR, CKMT2, CLCN3, CLCN7, CLDN6, CLDN9, CLEC1A, CLK1, CLMP,
CLNS1A, CLOCK, CLPB, CLPP, CLPSL2, CLTB, CNN1, CNOT10, CNOT11, CNOT2, CNP, CNTN4, CNTROB, COA6, COG7, COIL, COL13A1, COL6A4P1, COLGALT2, COMMD1, COMMD2, COMMD8, COMTD1, COPB1, COPS2,
COQ2, COQ5, COQ8B, CORO1B, COX8A, COXFA4L3, CPEB3, CPNE5, CPSF6, CPVL, CRADD, CRBN, CREBZF, CREG1, CREM, CRLF3, CRNDE, CSPP1, CSRNP2, CSTPP1, CTAGE7P, CTBP2, CTDSPL2, CTF1, CTSL,
CTTNBP2NL, CUEDC1, CUEDC2, CUL4A, CUL4B, CWC15, CWC25, CWF19L1, CXCL17, CXCL2, CXXC4, CYB561D1, CYB5D2, CYCSP52, CYP27B1, CYP2U1, CYP4V2, CYREN, CYRIB, CYSTM1, DAAM1, DAB1, DAB2, DAD1, DAGLB,
DARS2, DBF4, DBF4B, DBI, DCAF10, DCK, DCLRE1B, DCP1A, DCPS, DCUN1D5, DDR2, DDRGK1, DDX27, DDX41, DDX47, DDX51, DDX55, DDX59, DEF6, DEFB1, DEPDC1B, DEPDC7, DESI1, DGCR6, DGUOK,
DHDH, DHRS12, DHRS13, DHX34, DIRC3, DLEU2, DLG1, DLX1, DLX5, DMAC2, DMAP1, DNAAF11, DNAAF2, DNAAF5, DNAH6, DNAJB2, DNAJC14, DNAJC19, DNAJC2, DNAJC27, DNAJC27-AS1, DNAJC5, DNAL1, DNASE1L3, DNM1,
DNM1L, DNMT3A, DNPH1, DNTTIP1, DOHH, DOLK, DPH6, DPH7, DPP3, DPP4, DPY19L1, DRC3, DRC8, DRG2, DSCC1, DSG3, DTD1, DUS2, DUS4L, DUSP1, DXO, DYNC2LI1, DYNLT3, DYRK1B, DZIP1L,
DZIP3, E2F8, E4F1, EAF2, EARS2, ECD, ECH1, ECHDC2, ECI1, ECSIT, EDC4, EDEM2, EDRF1, EEF1B2, EFCAB10, EFCAB7, EFHD1, EFNB1, EGR4, EID1, EID2, EID3, EIF2B4, EIF2D, EIF2S2,
EIF3D, EIF3G, EIF3L, EIF3M, EIF4A2, EIF4E2, ELAVL4, ELOVL5, EMC2, EMC9, EMG1, ENDOD1, ENPP2, EPB41L5, EPHA3, EPHB1, EPM2A, ERCC3, ERCC5, ERCC6, ERCC6L, ERCC6L2-AS1, EREG, ERLEC1, ERLIN2,
ESCO1, ESD, ESPNP, ESYT2, ETF1, ETFDH, ETV1, EXD2, EXD3, EXOC6B, EXOC8, EXOSC1, EXOSC10, EXOSC3, EXOSC4, EXOSC9, EXT1, EZR, F7, FADS1, FAF1, FAHD1, FAM120AOS, FAM131A, FAM149B1,
FAM162A, FAM167A, FAM171B, FAM216A, FAM222A, FAM225A, FAM227B, FAM3C, FAM47E-STBD1, FANCD2, FANCE, FANCL, FARSA, FAS, FASTKD3, FASTKD5, FAU, FBL, FBXL13, FBXO22, FBXO28, FBXO34, FBXO38, FBXO46, FBXO7,
FBXW8, FCF1, FEM1B, FEM1C, FGD4, FGF12, FGF23, FGF9, FGGY, FIBIN, FITM2, FKBP4, FLJ30679, FLJ37035, FLJ40852, FLRT3, FLVCR1, FMNL2, FMO6P, FOXB1, FOXL2, FOXL2NB, FOXRED2, FRS2, FRZB,
FSAF1, FSTL5, FUCA1, FUS, FUT1, FYCO1, FYN, FYTTD1, G6PC3, GABPB1-IT1, GABPB2, GABRA4, GAK, GALK2, GALNT14, GALNT3, GALNT4, GALR2, GAR1, GAS2L3, GATC, GBE1, GCC1, GCC2, GCLC,
GCN1, GDAP1, GDPGP1, GEM, GEMIN5, GEMIN7, GEMIN8P4, GFM1, GGA1, GGACT, GGCX, GHITM, GIN1, GINS1, GLB1L, GLIPR1, GLMN, GLRA3, GLUL, GM2A, GMFB, GNAI3, GNAL, GNB1L, GNL3,
GNPAT, GOLGA4, GOLGA7B, GOLPH3, GOLT1B, GOT1, GOT2, GPAM, GPATCH11, GPATCH2L, GPATCH8, GPC6, GPCPD1, GPHA2, GPR160, GPR180, GPR37L1, GPRIN2, GPX1, GPX8, GRAMD1C, GSPT2, GSTCD, GSTP1, GTF2A2,
GTF2H1, GTF3C6, GTPBP10, GTPBP4, GUCY1A1, GUF1, GUK1, GUSB, GUSBP11, GYG1, H2AX, H3C6, H4C1, H4C4, HAGH, HAPLN4, HAS2-AS1, HAT1, HAUS5, HBS1L, HCFC1R1, HCFC2, HDAC11, HDHD5-AS1, HDLBP,
HEATR5B, HEBP2, HEMK1, HEPHL1, HERPUD2, HEXIM2, HEY2, HIBCH, HIC1, HIGD2B, HILPDA, HINT3, HIPK1, HIVEP2, HLCS, HM13, HMBS, HMG20A, HMGXB3, HMOX1, HMX2, HNRNPH3, HNRNPUL1, HORMAD2, HOXB13,
HOXD11, HPCAL4, HPF1, HPSE2, HRK, HROB, HS1BP3, HSD17B11, HSD17B14, HSD17B7P2, HSD3B7, HSD52, HSF2BP, HSP90AB1, HSPA13, HSPA9, HSPE1, HSPE1-MOB4, HTR1E, HTR7P1, HUS1, HYAL3, IARS1, ICA1, ID1,
IDS, IER2, IER3, IER3IP1, IFITM2, IFITM3, IFT172, IFT38, IFT57, IFT70A, IFT70B, IFT81, IGHMBP2, IKZF5, IL10RA, IL11RA, IL12RB2, IL20RB, IL6R, IMMT, IMPDH2, INCENP, ING3, INKA2, INPP5B,
INTS12, IPO4, IPPK, IQCB1, IQCC, IRAG1-AS1, IRAK3, IRAK4, IRX4, ISG20, ISOC2, ITGA5, ITGAV, ITGB3BP, ITSN1, JADE1, JADE2, JAK2, JAKMIP2, JDP2, JMJD1C, JMJD4, JUN, JUND, KANK4,
KAT5, KATNIP, KBTBD3, KBTBD7, KCND2, KCNJ6, KCNN3, KCTD14, KCTD16, KCTD20, KCTD3, KCTD5, KDF1, KDM3B, KIAA0319, KIAA0753, KIAA1328, KIF18A, KIF20B, KIF2A, KIF9, KIFBP, KIN, KITLG, KLF10,
KLHDC3, KLHL12, KLHL18, KLHL24, KLHL7, KLLN, KNOP1, KNSTRN, KPNA6, KRT17, L1TD1, LAD1, LAMP1, LAMP2, LAMTOR4, LAPTM4A, LARP1B, LARS1, LCLAT1, LDAH, LDLR, LDLRAD4, LEF1, LENG1, LEP,
LGI1, LGMN, LHFPL5, LHX2, LIAS, LIG4, LIN7C, LINC00254, LINC00265, LINC00336, LINC00526, LINC01547, LINC02393, LINC02872, LINS1, LIPT2, LLPH, LMLN, LOC100128126, LOC100128164, LOC100128682, LOC100128993, LOC100129196, LOC100129917, LOC100130855,
LOC100130890, LOC100130950, LOC100131067, LOC100132215, LOC100133612, LOC100288069, LOC100289361, LOC100302640, LOC100499227, LOC100505549, LOC100505687, LOC100505783, LOC100505826, LOC100505894, LOC100506190, LOC100506866, LOC100506930, LOC100507250, LOC100507266, LOC100507462, LOC100507466, LOC100507557, LOC100507564, LOC148709, LOC151174,
LOC152217, LOC221442, LOC253039, LOC283050, LOC283089, LOC283104, LOC283335, LOC283481, LOC285084, LOC285375, LOC285456, LOC286467, LOC338739, LOC339874, LOC339926, LOC388796, LOC400236, LOC440117, LOC440288, LOC441455, LOC554206, LOC643770, LOC644656, LOC647979, LOC727710,
LOC728558, LOC728752, LOC729506, LOC729668, LOC729852, LOC84931, LOC92249, LOH12CR2, LONP2, LOX, LRATD2, LRCH4, LRRC1, LRRC27, LRRC36, LRRC4C, LRRC59, LRRCC1, LRRTM1, LSG1, LTBR, LTO1, LTV1, LUC7L3, LUZP2,
LYPD3, LYPLA1, LZTFL1, M6PR, MACROD1, MAD2L1BP, MAEA, MAFF, MAGOH, MAGT1, MAK, MALL, MAN2C1, MANBAL, MAP1B, MAP1LC3B, MAP3K1, MAP3K13, MAP4, MAP4K5, MAPK1IP1L, MAPK8IP3, MAPKBP1, MAPT, MARCHF3,
MARCHF5, MARS1, MARVELD2, MATCAP1, MBD1, MBD2, MBD6, MBIP, MBLAC2, MBTPS2, MCM7, MCM8, MCRS1, MCTS1, MDM4, MED17, MED20, MED28, MED30, MED4, MED7, MEF2A, MEGF9, MESD, METTL1,
METTL13, METTL15, METTL2A, METTL2B, METTL9, MFN1, MFSD8, MGC16703, MICU2, MIEF1, MIEN1, MIF, MINDY1, MIPEP, MIR100HG, MIR124-3, MIR137, MIR1538, MIR22, MIR2277, MIR3129, MIR3175, MIR3178, MIR320A, MIR330,
MIR3651, MIR3676, MIR3928, MIR4482, MIR4522, MIR592, MIR639, MIRLET7I, MIX23, MKKS, MKNK1, MKRN2, MLF1, MLH1, MMAA, MMAB, MNAT1, MNMIP1, MOB3B, MOGAT1, MOGS, MOK, MON1B, MORF4L2, MOSPD2,
MOSPD3, MPV17, MPZL3, MRPL17, MRPL20, MRPL21, MRPL22, MRPL3, MRPL33, MRPL38, MRPL39, MRPL40, MRPL44, MRPL45, MRPL45P2, MRPL49, MRPL54, MRPS17, MRPS2, MRPS21, MRPS30, MRPS31, MRPS33, MRPS5, MRPS9,
MRS2, MST1P2, MTARC1, MTERF1, MTERF4, MTF2, MTG2, MTHFD2, MTHFD2L, MTHFSD, MTMR10, MTMR4, MTMR6, MTNR1A, MTO1, MTRES1, MTX3, MXD3, MYBPHL, MYEF2, MYG1, MYOCD, N4BP2, NAA16, NAA20,
NAA30, NAA50, NADK2, NADSYN1, NANP, NAP1L6P, NAPG, NARS1, NAT10, NAT14, NAT9, NBR2, NCAM1, NCAPH2, NCBP2, NCBP3, NCR3LG1, NCSTN, NDEL1, NDOR1, NDST3, NDUFA11, NDUFA12, NDUFA13, NDUFA6,
NDUFA8, NDUFA9, NDUFAF7, NDUFB6, NDUFB7, NDUFS1, NDUFS5, NEAT1, NECAP1, NEK10, NEK11, NEK5, NELFB, NEMP1, NEXN, NFAT5, NFE2, NFE2L2, NFIA, NFKBIB, NFU1, NFX1, NFYB, NHP2, NIF3L1,
NIPA2, NIPBL, NIPSNAP2, NIT1, NKAP, NKX2-3, NLE1, NLGN4X, NLRX1, NMRK2, NOAZFP, NOC3L, NOC4L, NOL10, NOL9, NOLC1, NOM1, NOP14, NPL, NPY1R, NQO1, NR1H2, NR2C1, NR4A3, NRDC,
NRF1, NRP2, NSMCE2, NSMCE3, NSRP1, NSUN6, NT5DC3, NTHL1, NUAK2, NUBPL, NUDT16L2P, NUDT17, NUDT21, NUP107, NUP188, NUP43, NUP58, NUP93, NUP98, NXF1, OAS3, OAT, OBI1, ODF2, OLIG2,
OPA1, OPCML, OPN5, ORAI3, ORC5, OSGIN2, OSMR, OST4, OTUD7B, OVCA2, OXCT1, OXNAD1, P4HA1, P4HTM, PABIR1, PAF1, PAGR1, PALM3, PAMR1, PAPSS1, PAQR3, PARL, PARN, PBK, PCCA,
PCDH7, PCDHA12, PCDHB13, PCDHB5, PCDHGA10, PCID2, PCLO, PCM1, PCSK5, PCYT1A, PDCD2, PDCL, PDCL3, PDE4A, PDGFRA, PDGFRL, PDIA4, PDP2, PDZD9, PEF1, PER1, PEX11A, PEX11B, PEX14, PEX3,
PEX5L, PEX7, PFAS, PFDN2, PGBD1, PGD, PGS1, PHAF1, PHB2, PHC3, PHF12, PHF21A, PHGDH, PHIP, PHKB, PHOSPHO1, PHTF2, PI4KA, PICK1, PIGC, PIGG, PIGK, PIP5K1A, PIP5K1B, PIPOX,
PITRM1, PJVK, PKN2, PKNOX1, PLAA, PLCL1, PLEKHA8, PLEKHG5, PLEKHM3, PLK4, PLPP3, PLPP6, PLRG1, PLS1, PLXNA2, PLXNB3, PMPCB, PNKD, PNKP, PNN, PNP, POC5, POLB, POLDIP2, POLE3,
POLR1F, POLR1G, POLR1H, POLR2B, POLR2C, POLR2J3, POLR2M, POLR3B, POLR3D, POLR3GL, POP7, POR, PPHLN1, PPIG, PPIL4, PPM1G, PPOX, PPP1R14A, PPP1R15B, PPP2CA, PPP5C, PPP6C, PQBP1, PRELID2, PRICKLE2,
PRKAB1, PRKAB2, PRKCSH, PRKN, PRKRIP1, PRMT1, PRMT3, PRMT9, PRNP, PROSER2, PRPF18, PRPF19, PRPF40B, PRPF8, PRPS1, PRR14L, PRR29, PRUNE1, PRXL2A, PSENEN, PSMA3-AS1, PSMA4, PSMB1, PSMB5, PSMC3IP,
PTEN, PTGFRN, PTGS2, PTP4A1, PTPRN, PTPRO, PTRH1, PTRHD1, PUF60, PUM1, PUS1, PUS10, PUS7L, PYCR2, PYGL, PYM1, QTRT2, RAB11FIP2, RAB14, RAB21, RAB36, RAB39B, RAB3A, RAB7A, RABIF,
RACGAP1, RAD1, RAD23A, RAD50, RAD51D, RANBP6, RANGAP1, RANGRF, RARB, RBBP8NL, RBL1, RBL2, RBM22, RBM23, RBM28, RBM44, RBP4, RBSN, RCC2, RDH11, RECQL5, REL, REPIN1, RERG, RETREG3,
REV3L, REXO4, RFC1, RFC3, RFK, RFWD3, RFX4, RFXANK, RGL1, RGS16, RGS2, RHEB, RHOB, RHPN1, RILPL2, RIMOC1, RIOK3, RIOX1, RIPK4, RIT1, RLIM, RMP64, RMST, RNASET2, RND1,
RNF123, RNF126, RNF130, RNF138, RNF141, RNF146, RNF185, RNF216P1, RNF39, RNF41, RNF6, RNF8, RNGTT, RNU11, RPAP2, RPF1, RPL13A, RPL13AP5, RPL23, RPL24, RPL29, RPL3, RPL31, RPL34, RPL36,
RPL37, RPL38, RPL9, RPLP0, RPLP2, RPN1, RPP14, RPRD1A, RPS19, RPS20, RPS24, RPS27, RPS3, RPS4X, RPS5, RPS6KB2, RPS6KC1, RRAS, RRP1B, RRP8, RSAD1, RSBN1, RSL1D1, RSPO2, RTKN2,
RTL10, RTTN, RUSF1, RWDD3, S100A11, S100A13, S100A9, S100PBP, SAAL1, SACK1A, SAMD12-AS1, SAMM50, SAP30, SAP30BP, SAR1B, SASS6, SAT2, SCAF11, SCAF8, SCAND3, SCARNA2, SCFD1, SCLT1, SCO1, SCRN2,
SCRN3, SDAD1, SDF2, SDF4, SDHAF1, SDHAF2, SDHB, SDHC, SDR39U1, SEC13, SEC16A, SEC23IP, SEC24D, SEC61G, SECISBP2L, SEL1L2, SELENOH, SELENOK, SEM1, SEPTIN10, SERP1, SERPINB8, SERPINF1, SERPINH1, SERTM1,
SF3A3, SF3B6, SFR1, SFXN5, SGO2, SGSM3, SH3GL2, SH3GLB1, SHF, SHLD1, SHTN1, SIRT6, SIVA1, SIX5, SKIDA1, SKOR1, SLC12A5, SLC12A7, SLC15A2, SLC22A17, SLC23A1, SLC25A48, SLC25A51, SLC2A1, SLC30A5,
SLC30A9, SLC35A3, SLC35A5, SLC35B2, SLC35F2, SLC36A1, SLC37A2, SLC38A12, SLC38A6, SLC38A7, SLC39A6, SLC45A4, SLC60A2, SLC6A12, SLC6A9, SLC9A8, SLC9B1, SLFN12, SMARCA5, SMARCC1, SMARCD2, SMC5, SMCO4, SMCR8, SMG8,
SMIM14, SMU1, SMYD3, SNAI2, SNAPC2, SNAPC5, SNF8, SNHG1, SNHG12, SNHG7, SNORA84, SNRNP70, SNRPB, SNRPD1, SNRPD2, SNRPG, SNX13, SNX17, SNX5, SOCS2, SOCS4, SOX12, SOX14, SP2, SPA17,
SPAG1, SPAG6, SPARC, SPECC1, SPG11, SPICE1, SPMIP3, SPOCK2, SPP1, SPRTN, SPTY2D1, SRFBP1, SRRM1, SRRM2, SRRM3, SRSF2, SRSF7, STAM2, STAR, STC1, STEAP1, STEAP2, STEAP4, STK16, STK38,
STK4, STMN2, STMP1, STOM, STRIP1, STUB1, STXBP2, STYK1, SUCLG1, SUCLG2, SUGP2, SUGT1, SULT1E1, SULT2A1, SUMO1P1, SUMO2, SUPT6H, SV2A, SVOP, SWT1, SYBU, SYNDIG1, SYNGR4, SYNPO2, SYNRG,
SYP, SYTL1, TAB1, TAC1, TACO1, TADA1, TAF1C, TAF2, TAF9B, TAGLN, TAMM41, TATDN2, TBC1D15, TBC1D19, TBC1D22A, TBC1D22B, TBCB, TBCE, TBL1X, TBP, TBPL2, TCAIM, TCEANC, TCEANC2, TCF12,
TCHP, TCN1, TCTA, TCTN1, TCTN3, TDRG1, TEAD1, TECPR2, TECR, TEDC1, TEDC2, TEKT1, TENT5B, TERF1, TERF2, TEX10, TFCP2, TFIP11, TGS1, THAP1, THOC1, THUMPD1, THYN1, TIGD4, TIMCC,
TIMM10B, TIMM13, TIMM29, TIMMDC1, TIPARP, TIPARP-AS1, TM9SF4, TMA7, TMBIM1, TMCO6, TMEM106B, TMEM106C, TMEM126A, TMEM128, TMEM147, TMEM14C, TMEM154, TMEM161B, TMEM167A, TMEM184C, TMEM198, TMEM198B, TMEM203, TMEM215, TMEM216,
TMEM248, TMEM25, TMEM256, TMEM256-PLSCR3, TMEM39A, TMEM41A, TMEM41B, TMEM43, TMEM53, TMEM62, TMEM9, TMEM94, TMEM9B, TMPRSS13, TMX1, TMX3, TNFRSF10A, TNFRSF10B, TNFRSF1A, TNFSF13B, TNKS2, TNPO3, TOMM22, TOMM5, TOP1,
TOPBP1, TOPORS, TP53I3, TP53INP1, TPD52L2, TPK1, TPST1, TRA2B, TRAF6, TRAIP, TRAPPC4, TREM2, TRIAP1, TRIB1, TRIM37, TRIM5, TRIM56, TRIP4, TRIP6, TRMT1, TRMT11, TRMT1L, TRMT5, TRMT6, TRNT1,
TRPS1, TRRAP, TRUB1, TSC1, TSEN15, TSEN2, TSFM, TSHR, TSHZ2, TSLIG3B, TSPAN4, TSTD2, TTC17, TTC23L, TTC28-AS1, TTC31, TTC32, TTC9B, TTI1, TTK, TTLL1, TTLL6, TUBA1A, TUBA1C, TUBB2B,
TUBG1, TUT1, TUT7, TVP23B, TWIST2, TXNDC16, TXNDC17, TXNL1, U2AF1L4, U2SURP, UACA, UBA2, UBAP1, UBASH3B, UBB, UBE2A, UBE2B, UBE2J1, UBE2S, UBE3D, UBE4A, UBLCP1, UBOX5, UBR4, UBR5,
UBTF, UBXN2B, UFL1, UGP2, ULK2, ULK4, UNKL, UQCC6, UQCRB, UQCRC1, UROS, USP15, USP19, USP2, USP20, USP22, USP3, USP30, USP35, USPL1, UTP14A, VAT1, VDAC2, VGLL4, VMA12,
VMP1, VPS13B, VPS33B, VPS35L, VPS36, VPS45, VPS4A, VPS4B, VPS9D1, VTA1, VTI1B, VTN, VTRNA1-1, VTRNA1-3, VTRNA2-1, WARS2, WASF1, WASHC3, WASHC5, WBP2, WDFY1, WDFY3-AS2, WDR11, WDR24, WDR31,
WDR35, WDR37, WDR41, WDR6, WDR64, WDR76, WDR89, WDR90, WDR93, WFDC3, WRNIP1, WSB1, WSCD2, XRCC1, XRCC4, XRCC5, XYLB, YBEY, YDJC, YIPF2, YIPF5, YJU2B, YKT6, YTHDC2, YTHDF2,
YWHAE, YY1, ZBBX, ZBTB11, ZBTB16, ZBTB25, ZBTB5, ZBTB6, ZC3H3, ZC3H4, ZC3H7B, ZC3HAV1, ZC3HC1, ZCCHC4, ZCCHC8, ZCCHC9, ZCRB1, ZDHHC4, ZEB1-AS1, ZER1, ZFAS1, ZIC3, ZKSCAN2, ZKSCAN5, ZKSCAN7,
ZMAT4, ZMPSTE24, ZMYM5, ZMYND10, ZNF121, ZNF132, ZNF18, ZNF181, ZNF204P, ZNF205, ZNF221, ZNF23, ZNF251, ZNF266, ZNF271P, ZNF276, ZNF324, ZNF324B, ZNF341, ZNF394, ZNF398, ZNF425, ZNF428, ZNF436-AS1, ZNF45,
ZNF471, ZNF500, ZNF501, ZNF506, ZNF513, ZNF527, ZNF546, ZNF548, ZNF549, ZNF559-ZNF177, ZNF566, ZNF568, ZNF57, ZNF574, ZNF575, ZNF576, ZNF581, ZNF583, ZNF585B, ZNF593, ZNF620, ZNF621, ZNF641, ZNF669, ZNF670,
ZNF670-ZNF695, ZNF671, ZNF697, ZNF709, ZNF71, ZNF711, ZNF746, ZNF749, ZNF764, ZNF766, ZNF767P, ZNF784, ZNF799, ZNF805, ZNF816, ZNF816-ZNF321P, ZNF829, ZNF830, ZNF878, ZNF879, ZNF92, ZSCAN22, ZSCAN26, ZSCAN30, ZSWIM7
